microRNA set: Pathways of neurodegeneration - multiple diseases
Species: Rattus norvegicus
Database: miEAA, KEGG mature

microRNAs (45):
- rno-let-7a-5p
- rno-let-7d-5p
- rno-let-7i-5p
- rno-miR-1-3p
- rno-miR-101b-3p
- rno-miR-10b-5p
- rno-miR-124-3p
- rno-miR-132-3p
- rno-miR-133a-3p
- rno-miR-134-5p
- rno-miR-139-5p
- rno-miR-145-5p
- rno-miR-146a-5p
- rno-miR-15b-5p
- rno-miR-16-5p
- rno-miR-181a-5p
- rno-miR-181c-5p
- rno-miR-181d-3p
- rno-miR-195-5p
- rno-miR-199a-5p
- rno-miR-200a-3p
- rno-miR-203a-3p
- rno-miR-206-3p
- rno-miR-21-5p
- rno-miR-24-3p
- rno-miR-25-3p
- rno-miR-26b-5p
- rno-miR-290
- rno-miR-298-5p
- rno-miR-29a-3p
- rno-miR-29b-3p
- rno-miR-29c-3p
- rno-miR-30a-5p
- rno-miR-30c-5p
- rno-miR-338-3p
- rno-miR-34a-5p
- rno-miR-350
- rno-miR-376b-5p
- rno-miR-378a-3p
- rno-miR-378a-5p
- rno-miR-497-5p
- rno-miR-499-5p
- rno-miR-92b-3p
- rno-miR-98-5p
- rno-miR-9a-5p
